GO term: inner kinetochore
Species: Candida dubliniensis CD36
Database: Gene Ontology annotations
Description: The region of a kinetochore closest to centromeric DNA which contains many CENP proteins organized in various subcomplexes including CENP-C, CENP-LN, CENP-HIKM, CENP-OPQUR and CENP-TWSX, but excluding the CENP-A containing heterochromatin.
Identifier: GO:0000939
Synonyms: condensed chromosome inner kinetochore; condensed nuclear chromosome inner kinetochore; inner kinetochore of condensed chromosome; inner kinetochore of condensed nuclear chromosome
Parent terms: is a protein-containing complex; part of kinetochore
Child terms with annotated genes: Mis6-Sim4 complex (2)
Aspect: cellular component
Evidence codes: IEA electronic annotation

Genes annotated directly (1):
- IPL1 (aurora kinase): part of, IEA

Further genes annotated to more specific terms (2):
- CHL4 (Chl4p)
- CD36_84650 (uncharacterized protein)
